Organism: Escherichia coli K-12
Source: Gene Ontology annotations
Aspect: molecular function
Evidence codes: IBA biological aspect of ancestor; IDA direct assay; IEA electronic annotation

Genes annotated directly (1):
- glgB: enables, IDA PMID:9636047; IEA; IBA

GO term: 1,4-alpha-glucan branching enzyme activity
Catalysis of the transfer of a segment of a (1->4)-alpha-D-glucan chain to a primary hydroxyl group in a similar glucan chain.
Identifier: GO:0003844
Synonyms: 1,4-alpha-D-glucan:1,4-alpha-D-glucan 6-alpha-D-(1,4-alpha-D-glucano)-transferase activity; 1,4-glucan-6-(1,4-glucano)-transferase activity
Parent terms: is a hexosyltransferase activity
